Organism: Gallus gallus
Source: Gene Ontology annotations
Aspect: biological process
Evidence codes: IEA electronic annotation

Genes annotated directly (1):
- ENDOG (endonuclease G): involved in, IEA

GO term: positive regulation of mitochondrial DNA replication
Any process that increases the rate, frequency or extent of the process in which new strands of DNA are synthesized in the mitochondrion.
Identifier: GO:0090297
Parent terms: is a regulation of mitochondrial DNA replication; is a positive regulation of mitochondrial DNA metabolic process; is a positive regulation of DNA-templated DNA replication
Regulates: positively regulates mitochondrial DNA replication
